beta-1,4-mannosylglycoprotein 4-beta-N-acetylglucosaminyltransferase activity
Rattus norvegicus, Gene Ontology annotations

Catalysis of the reaction: UDP-N-acetyl-D-glucosamine + beta-D-mannosyl-R = UDP + 4-(N-acetyl-beta-D-glucosaminyl)-beta-D-mannosyl-R.

Identifier: GO:0003830
Parent terms: is a acetylglucosaminyltransferase activity; is a catalytic activity, acting on a glycoprotein
Aspect: molecular function
Evidence codes: IEA electronic annotation; ISO sequence orthology; ISS sequence or structural similarity

Genes annotated directly (1):
- Mgat3 (beta-1,4-mannosyl-glycoprotein 4-beta-N-acetylglucosaminyltransferase): enables, IEA; ISS; ISO
